# extraocular skeletal muscle development

Organism: Homo sapiens
Source: Harmonizome dataset GO Biological Process Annotations 2025
Set type: biological process
Association: gene-biological process associations from curated gene annotations
Measurement: association by literature curation

The process whose specific outcome is the progression of the extraocular skeletal muscle over time, from its formation to the mature structure. The extraocular muscle is derived from cranial mesoderm and controls eye movements. The muscle begins its development with the differentiation of the muscle cells and ends with the mature muscle. An example of this process is found in Mus musculus. (Gene Ontology, GO_0002074)

Genes (1):
FOXL2

Link: http://amigo.geneontology.org/amigo/term/GO:0002074
